Organism: Caenorhabditis elegans
Source: Gene Ontology annotations
Aspect: biological process
Evidence codes: IBA biological aspect of ancestor

Genes annotated directly (2):
- R11F4.1 (putative glycerol kinase): involved in, IBA
- C55B6.1 (Carbohydrate kinase FGGY C-terminal domain-containing protein;Glycerol kinase): involved in, IBA

GO term: glycerol-3-phosphate biosynthetic process
The chemical reactions and pathways resulting in the formation of glycerol-3-phosphate, a phosphoric monoester of glycerol.
Identifier: GO:0046167
Synonyms: glycerol-3-phosphate anabolism; glycerol-3-phosphate biosynthesis; glycerol-3-phosphate formation; glycerol-3-phosphate synthesis
Parent terms: is a glycerol-3-phosphate metabolic process; is a organophosphate biosynthetic process; is a carbohydrate derivative biosynthetic process
